Organism: Homo sapiens
Source: ChEA3 tissue library, colon
Content: genes co-expressed with the factor in samples of this tissue

Co-expressed genes (300):
LRCH2, ATP2B4, MXRA7, CFL2, DDR2, DIXDC1, FERMT2, PKD2, RNF150, MN1, MSRB3, CAP2, MEIS2, DPYSL3, ZEB1, AKT3, TMEM35A, CLIP3, DNAJB5, LRIG1, KIAA0408, RBPMS, MYOCD, AC013461.1, ANK2,
MAB21L2, BOC, KANK2, NAP1L3, DCLK2, JCAD, CACNA2D1, RAB23, SORBS1, SHISAL1, NRXN3, PALLD, MEIS1, DNAAF9, CLMP, PTGIS, PGM5, DIP2C, TNS1, FAT4, FBXO30, TMEM47, CCBE1, CLIP4, RASSF8,
ZCCHC24, PLPP7, NEXN, MPDZ, ZNF532, TSPYL5, PEG3, HSPB8, NIBAN1, PDZRN4, CASQ2, NFASC, MAPK4, IRAG1, LMO3, C14orf132, PCDHB15, STON1, KCNH2, SAMD4A, ADARB1, PARVA, NCAM2, CACNA1C, SETBP1,
DZIP1, PYGO1, RBFOX2, BNC2, MICU3, SLC8A1, ZNF853, PTGER3, KCNMA1, JAM3, CCDC136, SVIL, AMOTL1, POPDC1, ZFP28, SLIT2, MAP1A, GNAO1, DSTN, ATP1A2, ZNF25, KATNAL1, NCAM1, NPTX1, JAZF1,
PLN, FGF2, PRDM6, PPP1R12B, ACTA2, MRAS, TPM1, ZFHX4, TBC1D1, PRUNE2, METTL24, FBXO32, ASPN, MYLK, LSAMP, NDN, FLNC, HLF, PDZRN3, FHOD3, HMCN1, ANTXR2, GPRASP1, SGCB, CACNA1H,
CPED1, TMOD1, NACC2, ASB5, PPP1R12A, SPART, TCEAL7, CRTAP, ZBTB47, SOBP, ACTG2, GUCY1B1, NEK7, NT5DC3, PRKD1, CALD1, RNF180, MAMDC2, MGP, LAMC1, TEAD1, RP11-114M1.3, ITPR1, PPP1R3C, SPOCK1,
GALNT17, ANGPTL1, CDK14, SCN7A, PCDHGC5, CORO1C, CCDC80, ARHGAP10, APBB1, TCEAL1, TGFBR3, WASF3, CSRP1, SYNM, HHIPL1, SH3BGRL, SLMAP, PNMA8A, LONRF2, SGCD, EID1, PCDHGA7, PBX1, ENAH, GYG1,
DMD, PHC1, RAB9B, TAGLN, NLGN1, ZNF354C, ADCYAP1R1, CHRM2, NTM, SYT11, WWTR1, BACE1, FHL1, TMTC2, STX2, LRFN5, BAG2, ITGA7, SYNPO2, CTIF, VCL, SPEG, TGFBR1, ATP6V1G2, FGFR1,
ADCY5, CLIC4, TACR2, PCDHGA2, BMERB1, CDON, RANBP3L, RUSC2, EPHA7, FILIP1, TPM2, DGKI, FBN1, AMIGO2, CNN1, DLG4, AHNAK2, AIDA, STAC, NREP, MTCL1, HDAC4, CAB39L, NACAD, CHRDL1,
CLIP1, NCS1, PARD3B, BCHE, PCDH7, CNR1, THBS4, FAM13B, DLC1, GLI2, ITGA1, PCDHGB9P, IGIP, NUDT10, DTX3, GNAZ, POPDC2, RBPJ, EPHA6, MAP1B, NAV2, SSC5D, SLC8A2, FOXP2, MAP6,
HACD1, NECAB1, HAND2, ZBTB4, SGCZ, HCFC2, COPZ2, TRBV26OR9-2, PTCHD1, CPXM2, FYCO1, GFRA1, CEP170, MAP4, QKI, PRELP, CDH2, FIGN, FAXC, CDC42EP3, DISP1, SMYD1, UCHL1, CASTOR3P, MOXD1,
SCHIP1, CD99L2, TMOD2, SMPX, MORN5, MTURN, CALHM5, ATRNL1, NRK, OLFML2A, PCDHGB4, RTL5, CCSER2, PLCD4, PEA15, VGLL3, DPY19L2, FEZ1, ENOX1, TCEAL4, RHOQ, PRNP, ROR2, FNBP1, GID4

Transcription factor: PBX3 (PBX homeobox 3)
